PMC2737689__F2
Homo sapiens, Harmonizome dataset PFOCR Pathway Figure Associations 2023

Multiple isoforms catalyze each step in the glycerol-3-phosphate pathway of TAG synthesis (Pathway Figure Optical Character Recognition, )

Study: PMC2737689
Link: https://pfocr.wikipathways.org/figures/PMC2737689__F2.html
Set type: pathway

Genes (13):
ACSL1 AGPAT1 AGPAT2 AGPAT3 AGPAT4 AGPAT5 DGAT1 DGAT2 GPAT2 GPAT3 GPAT4 LPA PC
